Organism: Homo sapiens
Source: GenCC gene-disease validity submissions

Genes (1):
- SLC25A13 (solute carrier family 25 member 13): supportive (autosomal recessive, Orphanet) PMID:20301360; strong (autosomal recessive, PanelApp Australia) PMID:11343052 PMID:21424115; definitive (autosomal recessive, G2P) PMID:29152073 PMID:36599957

Disease: neonatal intrahepatic cholestasis due to citrin deficiency
Identifier: MONDO:0011601
